microRNA set: peptidyl-diphthamide biosynthetic process from peptidyl-histidine (GO:0017183)
Species: Homo sapiens
Database: miEAA, GO Annotations indirect mature

microRNAs (49):
hsa-let-7a-5p, hsa-miR-106b-3p, hsa-miR-1179, hsa-miR-1207-5p, hsa-miR-124-3p, hsa-miR-1250-3p, hsa-miR-1273h-5p, hsa-miR-149-3p, hsa-miR-153-5p, hsa-miR-1909-3p, hsa-miR-193b-3p, hsa-miR-197-3p, hsa-miR-25-3p, hsa-miR-30b-3p, hsa-miR-3689a-3p, hsa-miR-3689b-3p, hsa-miR-3689c, hsa-miR-377-5p, hsa-miR-4520-2-3p, hsa-miR-4525, hsa-miR-4529-3p, hsa-miR-4716-3p, hsa-miR-4728-5p, hsa-miR-4736, hsa-miR-4763-3p,
hsa-miR-5010-5p, hsa-miR-5696, hsa-miR-579-3p, hsa-miR-6072, hsa-miR-6086, hsa-miR-6132, hsa-miR-615-3p, hsa-miR-6507-3p, hsa-miR-664b-3p, hsa-miR-6722-3p, hsa-miR-6758-3p, hsa-miR-6779-5p, hsa-miR-6780a-5p, hsa-miR-6785-5p, hsa-miR-6794-5p, hsa-miR-6798-5p, hsa-miR-6799-5p, hsa-miR-6836-5p, hsa-miR-6871-5p, hsa-miR-6883-5p, hsa-miR-6891-3p, hsa-miR-7106-5p, hsa-miR-7150, hsa-miR-769-5p
